# urothelium of bladder trigone

Organism: Mus musculus
Source: Alliance of Genome Resources curated wild-type expression
Aspect: anatomical structure

Genes expressed here (168):
- Pias1 (protein inhibitor of activated STAT 1): (TS23, RNA in situ)
- Ndrg2: (TS23, RNA in situ)
- Foxl1: (TS23, RNA in situ)
- Naip2: (TS23, RNA in situ)
- Chd4: (TS23, RNA in situ)
- Krt5 (keratin 5): (TS25, immunohistochemistry) PMID:25968320
- Hmbox1: (TS23, RNA in situ)
- Zfp445: (TS23, RNA in situ)
- Rtn4: (TS23, RNA in situ)
- Tcf7: (TS23, RNA in situ)
- Ecrg4: (TS23, RNA in situ)
- Gtf3a: (TS23, RNA in situ)
- Myt1l: (TS23, RNA in situ)
- Krt13: (TS28, immunohistochemistry) PMID:25968320; (TS25, immunohistochemistry) PMID:25968320
- Krt14: (TS25, RNA in situ) PMID:25968320; (TS25, immunohistochemistry) PMID:25968320; 1 more
- Sim2: (TS23, RNA in situ)
- Onecut1: (TS23, RNA in situ)
- Six2: (TS23, RNA in situ)
- Elf2: (TS23, RNA in situ)
- Phf1: (TS23, RNA in situ)
- Zfp28: (TS23, RNA in situ)
- Smad9: (TS23, RNA in situ)
- Eea1 (early endosome antigen 1): (TS23, RNA in situ)
- Lcor (ligand dependent nuclear receptor corepressor): (TS23, RNA in situ)
- Sqstm1: (TS23, RNA in situ)
- Trp63: (TS25, immunohistochemistry) PMID:25968320; (TS28, immunohistochemistry) PMID:25968320
- Cops3: (TS23, RNA in situ)
- Plxna2 (plexin A2): (TS23, RNA in situ)
- Mpnd: (TS23, RNA in situ)
- Zfr: (TS23, RNA in situ)
- Mnt (max binding protein): (TS23, RNA in situ)
- Pxn: (TS23, RNA in situ)
- Klhl9: (TS23, RNA in situ)
- Rnf112: (TS23, RNA in situ)
- Zbtb22: (TS23, RNA in situ)
- Kdm1a: (TS22, RNA in situ)
- Brd9: (TS23, RNA in situ)
- Thbs3 (thrombospondin 3): (TS23, RNA in situ)
- Gtf2a1: (TS23, RNA in situ)
- Baz2a: (TS23, RNA in situ)
- Pou6f1 (POU domain, class 6, transcription factor 1): (TS23, RNA in situ)
- Lims2: (TS23, RNA in situ)
- Zbtb1: (TS23, RNA in situ)
- Id4: (TS23, RNA in situ)
- Tacc2: (TS23, RNA in situ)
- Cnot7: (TS23, RNA in situ)
- Pax3: (TS23, RNA in situ)
- Dcun1d3: (TS23, RNA in situ)
- Lztr1: (TS23, RNA in situ)
- Trim47: (TS23, RNA in situ)
- Foxk2: (TS23, RNA in situ)
- Zbtb16: (TS23, RNA in situ)
- Dnmt1: (TS22, RNA in situ); (TS23, RNA in situ)
- Rnf130: (TS23, RNA in situ)
- Hic2: (TS23, RNA in situ)
- Bach1: (TS23, RNA in situ)
- Pbrm1: (TS23, RNA in situ)
- Atf2: (TS23, RNA in situ)
- Hoxc8: (TS23, RNA in situ)
- Hoxc9: (TS23, RNA in situ)
- Dpf1: (TS23, RNA in situ)
- Hoxd3: (TS23, RNA in situ)
- Tfap2c: (TS23, RNA in situ)
- Six6: (TS23, RNA in situ)
- Zmynd8 (zinc finger, MYND-type containing 8): (TS23, RNA in situ)
- Tox: (TS23, RNA in situ)
- Rnf44: (TS23, RNA in situ)
- Ahr: (TS23, RNA in situ)
- Rtn2 (reticulon 2 (Z-band associated protein)): (TS23, RNA in situ)
- E2f6: (TS23, RNA in situ)
- Trim2: (TS23, RNA in situ)
- Mybl2: (TS23, RNA in situ)
- Ldb3: (TS23, RNA in situ)
- Gata2: (TS23, RNA in situ)
- Cops4: (TS23, RNA in situ)
- Wdfy2: (TS23, RNA in situ)
- Ndrg3: (TS23, RNA in situ)
- Kif1a: (TS23, RNA in situ)
- Kif1b: (TS23, RNA in situ)
- 4930555K19Rik: (TS23, RNA in situ)
- Mef2c: (TS23, RNA in situ)
- Nfe2l1: (TS23, RNA in situ)
- Zfp787 (zinc finger protein 787): (TS23, RNA in situ)
- Id1: (TS23, RNA in situ)
- Zcchc14: (TS23, RNA in situ)
- Six4: (TS23, RNA in situ)
- Klf17: (TS23, RNA in situ)
- Lmo1: (TS23, RNA in situ)
- Mafg: (TS23, RNA in situ)
- Mef2d: (TS23, RNA in situ)
- Brd3: (TS23, RNA in situ)
- Cops6 (COP9 signalosome subunit 6): (TS23, RNA in situ)
- Foxa2: (TS25, immunohistochemistry) PMID:25968320
- Cdh1: (TS25, immunohistochemistry) PMID:25968320
- Cers5: (TS23, RNA in situ)
- Stat3: (TS23, RNA in situ)
- Aip: (TS23, RNA in situ)
- Rnf113a1: (TS23, RNA in situ)
- Rnf14: (TS23, RNA in situ)
- Bfar: (TS23, RNA in situ)
- Pou2af1: (TS23, RNA in situ)
- Nr1d1: (TS23, RNA in situ)
- Otp: (TS23, RNA in situ)
- Upk3a: (TS25, immunohistochemistry) PMID:25968320; (TS25, RNA in situ) PMID:25968320; 1 more
- Brd2: (TS23, RNA in situ)
- Ar (androgen receptor): (TS26, immunohistochemistry) PMID:11735006; (TS25, immunohistochemistry) PMID:11735006
- Ikzf1: (TS23, RNA in situ)
- Kcnk1: (TS23, RNA in situ)
- Thap7: (TS23, RNA in situ)
- Ablim1: (TS23, RNA in situ)
- Kmt2c: (TS23, RNA in situ)
- Trim16: (TS23, RNA in situ)
- Rnf111: (TS23, RNA in situ)
- Prickle3 (prickle planar cell polarity protein 3): (TS23, RNA in situ)
- Nr2c1: (TS23, RNA in situ)
- Pcgf3 (polycomb group ring finger 3): (TS23, RNA in situ)
- Hand1: (TS23, RNA in situ)
- Rnf41: (TS23, RNA in situ)
- Fos: (TS23, RNA in situ)
- Trim3: (TS23, RNA in situ)
- Sox2: (TS23, RNA in situ)
- Trim9: (TS23, RNA in situ)
- Tjp2: (TS27, RNA in situ)
- Sox18: (TS23, RNA in situ)
- Znrf1: (TS23, RNA in situ)
- Zfp1: (TS23, RNA in situ)
- Irf5: (TS23, RNA in situ)
- Dpf3: (TS23, RNA in situ)
- Zfp318: (TS23, RNA in situ)
- Trim68: (TS23, RNA in situ)
- Phip: (TS23, RNA in situ)
- Trim35: (TS23, RNA in situ)
- Cbl: (TS23, RNA in situ)
- Zfp426: (TS23, RNA in situ)
- Tead1: (TS23, RNA in situ)
- Bach2: (TS23, RNA in situ)
- Uhrf2: (TS23, RNA in situ)
- Zfp639 (zinc finger protein 639): (TS23, RNA in situ)
- Hivep1: (TS23, RNA in situ)
- Dpf2: (TS23, RNA in situ)
- Brca1: (TS23, RNA in situ)
- Ankfy1: (TS23, RNA in situ)
- Qrich1: (TS23, RNA in situ)
- Zmynd19 (zinc finger, MYND domain containing 19): (TS23, RNA in situ)
- Zfp612: (TS23, RNA in situ)
- Pou2f2: (TS23, RNA in situ)
- Esrrg: (TS23, RNA in situ)
- Ring1: (TS23, RNA in situ)
- Hmgxb3 (HMG box domain containing 3): (TS23, RNA in situ)
- Zfp467: (TS23, RNA in situ)
- Anxa8: (TS23, RNA in situ)
- Ncoa1: (TS23, RNA in situ)
- Meis1: (TS23, RNA in situ)
- Zscan21: (TS23, RNA in situ)
- Cux2: (TS23, RNA in situ)
- Deaf1: (TS23, RNA in situ)
- Satb1 (special AT-rich sequence binding protein 1): (TS23, RNA in situ)
- Tomm6: (TS23, RNA in situ)
- Pou3f1 (POU domain, class 3, transcription factor 1): (TS23, RNA in situ)
- Phox2a: (TS23, RNA in situ)
- Six1: (TS23, RNA in situ)
- Hivep2: (TS23, RNA in situ)
- Kdm4b (lysine (K)-specific demethylase 4B): (TS23, RNA in situ)
- Zfp276: (TS23, RNA in situ)
- Zfp27: (TS23, RNA in situ)
- Mxd1: (TS23, RNA in situ)
- Rlf: (TS23, RNA in situ)
- Nfkb1: (TS23, RNA in situ)

Identifier: EMAPA:28613
Parent terms: part of urothelium of bladder; part of bladder trigone
